# Gtr1-Gtr2 GTPase complex

Organism: Sus scrofa
Source: Gene Ontology annotations
Aspect: cellular component
Evidence codes: IBA biological aspect of ancestor; IEA electronic annotation

A heterodimer GTPase complex. In S. cerevisiae, this complex contains Gtr1p and Gtr2p proteins.

Genes annotated directly: part of, IBA; IEA (4):
- RRAGA (Ras related GTP binding A)
- RRAGB (Ras related GTP binding B)
- RRAGC (Ras related GTP binding C)
- RRAGD (Ras related GTP binding D)

Identifier: GO:1990131
Parent terms: is a GTPase complex
